Organism: Caenorhabditis elegans
Source: WormEnrichr library GO Biological Process AutoRIF
Set type: genes linked to the term through PubMed papers that mention both

Genes (27):
- act-2 (Actin-2)
- cbd-1 (Chitin-binding domain protein cbd-1)
- ced-3 (Cell death protein 3 subunit p17)
- ced-7 (ABC transporter ced-7;ABC transporter domain-containing protein)
- chs-1 (Chitin synthase chs-1)
- clr-1 (Receptor-type tyrosine-protein phosphatase;protein-tyrosine-phosphatase)
- dlg-1 (Disks large homolog 1)
- dpy-19 (C-mannosyltransferase dpy-19)
- egg-1 (LDL receptor repeat-containing protein egg-1)
- hmp-1 (Alpha-catenin-like protein hmp-1;Vinculin)
- hmr-1 (Cadherin-related hmr-1)
- idhg-1 (Isocitrate dehydrogenase)
- mbk-2 (Dual specificity tyrosine-phosphorylation-regulated kinase mbk-2)
- nlg-1 (Carboxylesterase type B domain-containing protein;Neuroligin-1)
- perm-2 (uncharacterized protein)
- perm-4 (PERMeable eggshell)
- pgp-1 (Multidrug resistance protein pgp-1)
- pgp-12 (P-GlycoProtein related)
- pgp-13 (P-GlycoProtein related)
- pgp-4 (P-GlycoProtein related)
- rme-1 (Dynamin-type G domain-containing protein)
- sod-5 (Superoxide dismutase)
- ttr-11 (Transthyretin-like family protein)
- unc-40 (Netrin receptor unc-40)
- unc-6 (Netrin unc-6)
- vab-9 (Transmembrane protein 47)
- wve-1 (WH2 domain-containing protein;Wiskott-Aldrich syndrome protein family member)

Gene list: glycoprotein metabolic process (GO:0009100)
